interdigital region between forelimb digits 1 and 2 mesenchyme
Mus musculus, Alliance of Genome Resources curated wild-type expression

Identifier: EMAPA:17447
Parent terms: is a forelimb interdigital region mesenchyme; part of interdigital region between forelimb digits 1 and 2
Aspect: anatomical structure

Genes expressed here (5):
- Lrrtm1 (leucine rich repeat transmembrane neuronal 1): (TS23, RNA in situ) PMID:21267068
- Tbx5 (T-box 5): (TS21, RNA in situ) PMID:8798150; (TS20, RNA in situ) PMID:8798150
- Wrnip1 (Werner helicase interacting protein 1): (TS23, RNA in situ) PMID:21267068
- Galnt9 (polypeptide N-acetylgalactosaminyltransferase 9): (TS23, RNA in situ) PMID:21267068
- Tbx3 (T-box 3): (TS20, RNA in situ) PMID:8798150
